# Nephrolithiasis

Organism: Homo sapiens
Source: Harmonizome dataset DISEASES Text-mining Gene-Disease Association Evidence Scores 2025
Set type: disease
Association: gene-disease associations from automated text-mining of biomedical literature
Measurement: association by text-mining

Formation of stones in the KIDNEY. (Experimental Factor Ontology, EFO_0004253)

Genes (623):
PTH, CLCN5, AGXT, CASR, GRHPR, CLDN14, HOGA1, SLC26A6, SLC22A12, UMOD, SLC7A9, SPP1, SLC34A3, SLC13A2, CLDN16, SLC2A9, SLC34A1, TRPV5, SLC3A1, OCRL, ALB, CYP24A1, FGF23, SLC26A1, XDH,
CLDN19, ATP6V1B1, MEN1, REN, INS, APRT, SLC12A1, AMBP, HAVCR1, KCNJ1, ATP6V0A4, CDC73, MGP, ACE, CRP, SLC4A1, CYP27B1, LRP2, SLC17A1, CST3, CLCNKB, CUBN, PHC3, KL, SLC12A3,
IL6, SLC9A3, TRPV6, IL1B, BGLAP, LCN2, PHEX, EMP1, SLC22A11, ATP12A, ATP4A, TNF, GPT, PTHLH, AQP2, GC, CHRM3, B2M, DNAH8, SLC17A3, ALPL, SLC5A2, HPRT1, SLC22A8, AP2S1,
CLCN4, AHSG, BSND, CCL2, PKD1, AVP, WDR72, POMC, AGT, SLC22A6, SLC26A3, TGFB1, GCM2, CYP2R1, MOCOS, SLC26A7, DGKH, OGA, GCG, CLCN7, AVPR2, HAO1, ABCG2, F2, PTH1R,
TRPM6, IGF1, PKD2, TNFSF11, NLRP3, GPX3, SLC22A13, CA2, SLC26A2, ADH1A, RGS14, SLC22A9, GAST, GPX6, GPX7, GPX5, GPX2, IL18, CFTR, GPX8, PRL, GANAB, CYP3A4, GNA11, PKHD1,
PDZK1, SLC13A3, KCNA3, SLC26A8, OAT, SLC13A1, LEP, CLDN2, SLC4A4, CLCN3, SLC34A2, FN1, FOXI1, CLCNKA, SLC26A4, ENPP1, HMOX1, IL10, ADCY10, SLC26A9, CD4, EPO, CYP27A1, HGD, IL1A,
CD44, APOL1, WNK4, ADIPOQ, MTOR, AKT1, SST, SOST, SLC20A2, CASP1, TNFRSF11B, PXDNL, PXDN, CALB1, NPHS1, PRODH2, TLR4, IFNG, NOX4, OSGEP, CASP3, SLC2A1, ABCC6, COL4A3, GAPDH,
PPARG, ABCC4, CKMT2, RUNX2, CKMT1B, CKM, PTGS2, DMP1, CKB, MINDY4, SLC16A9, ACTB, NFKB1, MPO, CCDC144A, NPHS2, GALNT3, BCL2, DNAJB11, RET, COL4A5, OSTM1, F3, SLC23A2, CXCL8,
CDKN1B, CLCN6, HLA-B, PREPL, CLCN1, MTNR1A, TP53, GPT2, GLP1R, IL17A, PPIG, AQP1, ORAI1, SLC26A5, CDH1, HIBADH, FAM20A, PNLIP, PRKACB, CLDN10, NOS3, FAM20C, GHRL, ESR1, PRKACG,
HNF1B, MEPE, WNK1, CHGA, PRKACA, PIK3CA, MB, CCK, CYBB, SLC26A11, FABP1, SLC23A1, CTNS, SLC17A4, GSR, PDILT, PIK3CG, KRT7, EGF, ICAM1, SLC5A1, BMP2, CA14, PIK3CD, NR3C2,
PIK3CB, MGAM, CYCS, CTNNB1, SI, IL2, ZNF365, STATH, SIRT1, MMP9, S100G, DPP4, BAX, AMN, TG, ADH4, FXYD2, MUC1, COL4A4, APOM, PPARA, CLU, SLC4A7, SP7, CD8A,
CP, SIRT3, SLC7A13, IBSP, HIF1A, TJP1, NFE2L2, IL4, GDNF, CA13, CA3, CA12, SYP, COQ6, H6PD, LTF, LDHA, CALCR, CALM3, KLK3, NALCN, CA8, SLC13A5, ATP7B, CALML5,
RHCG, GATA3, TRPM7, CALML4, CALML6, KRT20, COL1A2, UGT1A4, G6PD, SCNN1G, CALML3, SLC2A4, SMAD3, CARMIL1, SLC2A2, CA5B, EVI5L, APOB, ANXA2, ITPKC, CA5A, JUN, ANXA5, UGT1A6, STK39,
SLC22A2, CA6, MME, KCNJ10, FGF7, ANXA1, STAT3, LGALS3, AMY2A, SPARC, C3, UGT1A7, UGT1A1, SHBG, PAX8, ACE2, PPY, PTH2R, UGT1A10, CYP2D6, PAX2, AIRE, DZIP1L, KCNA1, DGKD,
CYP2C9, SLC8A1, KEAP1, ATP6V1C2, CA7, RETNLB, UGT1A8, KNG1, APOA1, KLHL3, CD68, EDN1, RETN, PON1, INMT, NCF1, HP, PRKD1, CA1, VCAM1, PNP, FGF5, SERPINE1, SCNN1B, HPN,
COQ8B, CYBA, AMY1B, CDKN2C, RHBG, CNNM2, CSF1, PRTN3, ACP5, AMY2B, WT1, SMAD9, TFF1, CAMP, ADH1B, FGF8, RIMBP3, PIK3C2A, GNAS, NQO1, MAPK3, TFF3, ALG8, AGXT2, FGF3,
CSH1, ELN, FGF18, FGF20, FGF9, APOE, NPHP1, SLC6A19, CA9, FGF16, CEACAM4, GDA, FGF17, MYH9, FGF22, FGF6, KCNJ16, FGF4, PPARGC1A, CASP9, SERPINA1, CCND1, FGF10, AOX1, LRP5,
FAM111A, CSH2, CACNA1A, JAK2, PYY, TRPV1, ANKH, DUOX1, INPP5B, LYZL1, KHK, TRPC6, GLB1, ESPN, TLR2, SLC35A2, CRH, ATP2B1, UGT1A3, TBL1X, DUOX2, CYP1A2, MIOX, MAOB, FOS,
NOX1, TTR, PROZ, COL1A1, GOT2, SCT, ADCK1, HMGCR, CEACAM5, PRKCSH, SLC47A1, NFKBIA, COQ2, SLC12A2, BDNF, LOX, KCNK5, NUMA1, SUOX, GPX4, SRC, HMGCL, PTGS1, DYTN, SLC38A3,
TXNIP, CYP3A5, HSD11B2, FFAR2, BMP7, FGFR1, AMACR, INSR, AR, MAOA, UGT1A9, TRPC3, SHROOM3, ALPI, AKR1B1, PLG, KCNQ1, STIM1, NPL, BECN1, MAF, UGT2B7, HMGB1, IL13, MORN3,
SLC22A7, HSPA5, MT1E, TPSAB1, TSC2, GHRH, CYP2C19, SLC14A2, MYH14, RUMY2, FGF21, CAV1, SLC5A8, ALPP, VIP, SLC12A7, PAQR6, AGTR1, CLDN1, PCYT2, EYA1, G6PC3, VWF, NPPB, TPO,
CCL5, MSX2, GSK3B, TRPC1, SLC17A2, AFP, NCAM1, GH1, PIK3C3, UGT2A3, NPPA, GGCX, SLC4A8, FFAR3, CTRB2, ITIH1, CBS, PRODH, SLC9A4, SLC4A9, GSDMD, GATM, CTRB1, SLC41A1, ZNF648,
KIT, OCLN, SLC1A3, OXCT1, CHST14, C4BPB, TBC1D25, SEC61A1, PEX6, ABCB1, CLDN12, LYZ, SCN4A, LPL, CLDN7, TMEM67, MYC, ADA, CYP19A1, FABP4, NGF, LIPF, ADORA1, TAC1, KRT8,
XPR1, SLC1A1, GNRH1, SCARB1, MTNR1B, PRR19, SLC9A1, CD34, ANO1, SLC67A1, SOD2, HBB, HAMP, CCR5, NR1I2, TALDO1, POLG, S100A9, ATP8B1, SGK1, CCN2, UGT2B4, PDE5A, SLCO6A1, EIF2AK3,
PTEN, ENTPD2, EGFR, ATP2B4, CA4, SLC7A10, TRIM8, CTSK, SLC5A12, PLA2R1, SLC9A2, NR3C1, ALPG, SLC2A5, SDF4, PPIF, IGFBP7, NR1H4, NKRF, TFF2, UGT2B11, MOCS1, UGT2B15
